Relations of Homo sapiens CHST9 in curated interaction databases, through Pathway Commons

CHST9 interacts with CANX (IntAct/BioGRID) [PMID 26186194, 28514442, 33961781]; EDEM2 (BioGRID) [PMID 33961781]; HLA-DRA (BioGRID) [PMID 33961781]; HNF4A (BIND) [PMID 14988562]; LHCGR (HPRD) [PMID 11445554]; LRP5 (IntAct/BioGRID) [PMID 26186194, 28514442, 33961781]; LRP6 (IntAct/BioGRID) [PMID 26186194, 28514442, 33961781]; LRRC15 (BioGRID) [PMID 33961781]; RECQL4 (BioGRID) [PMID 29229926]; STX5 (BioGRID) [PMID 26186194]; STX6 (BioGRID) [PMID 33961781]; TP53 (BioGRID) [PMID 32807901].